Organism: Homo sapiens
Source: Rat Genome Database Pathway Ontology annotations
Evidence codes: TAS traceable author statement

Genes annotated directly (1):
- CYP2E1 (cytochrome P450 family 2 subfamily E member 1): TAS PMID:22998987

Pathway: paracetamol response pathway
A pathway triggered by exposure to paracetamol, a widely used analgesic also known as acetaminophen. Paracetamol overdose is associated with hepatic toxicity and a leading cause of liver failure.
Identifier: PW:0001526
Parent terms: is a toxin and toxicant response pathway
